# aspartate metabolic process

Organism: Bos taurus
Source: Gene Ontology annotations
Aspect: biological process
Evidence codes: IBA biological aspect of ancestor; IEA electronic annotation; ISS sequence or structural similarity

The chemical reactions and pathways involving aspartate, the anion derived from aspartic acid, 2-aminobutanedioic acid.

Genes annotated directly (5):
- GOT1 (glutamic-oxaloacetic transaminase 1): involved in, IEA
- BLOC1S6 (biogenesis of lysosomal organelles complex 1 subunit 6): involved in, IEA
- DDO (D-aspartate oxidase): involved in, IBA
- GOT2 (glutamic-oxaloacetic transaminase 2): involved in, ISS
- ASPA (aspartoacylase): involved in, IEA

Further genes annotated to more specific terms (2):
- ASS1 (argininosuccinate synthase 1)
- GOT1L1 (glutamic-oxaloacetic transaminase 1 like 1)

Identifier: GO:0006531
Synonyms: aspartate metabolism
Parent terms: is a amino acid metabolic process; is a dicarboxylic acid metabolic process
Child terms with annotated genes: L-aspartate biosynthetic process (3); L-aspartate catabolic process (3)
